GO term: mitotic recombination
Species: Sus scrofa
Database: Gene Ontology annotations
Description: The exchange, reciprocal or nonreciprocal, of genetic material between one DNA molecule and a homologous DNA region that occurs during mitotic cell cycles.
Identifier: GO:0006312
Parent terms: is a DNA recombination
Child terms with annotated genes: telomere maintenance via recombination (11); resolution of mitotic recombination intermediates (4)
Aspect: biological process
Evidence codes: IBA biological aspect of ancestor; IEA electronic annotation

Genes annotated directly (1):
- ERCC1 (ERCC excision repair 1, endonuclease non-catalytic subunit): involved in, IBA; IEA

Genes annotated directly: involved in, IBA (4):
DMC1, MSH2, MSH3, ERCC4

Further genes annotated to more specific terms (12):
- XRCC3 (X-ray repair cross complementing 3)
- EME1 (essential meiotic structure-specific endonuclease 1)
- XRCC1 (X-ray repair cross complementing 1)
- NSMCE2 (NSE2 (MMS21) homolog, SMC5-SMC6 complex SUMO ligase)
- SMC6 (structural maintenance of chromosomes 6)
- RAD51C (RAD51 paralog C)
- RAD50 (RAD50 double strand break repair protein)
- GEN1 (GEN1 Holliday junction 5' flap endonuclease)
- BRCA2 (BRCA2 DNA repair associated)
- TEP1 (telomerase associated protein 1)
- RFFL (ring finger and FYVE like domain containing E3 ubiquitin protein ligase)
- MUS81 (MUS81 structure-specific endonuclease subunit)
